Organism: Homo sapiens
Source: Enrichr library ClinVar 2025
Set type: genes associated with a disease
Resource: https://www.ncbi.nlm.nih.gov/clinvar/

Genes (48):
- AFG3L2 (AFG3 like matrix AAA peptidase subunit 2)
- APTX (aprataxin)
- ASNS (asparagine synthetase (glutamine-hydrolyzing))
- ATXN1 (ataxin 1)
- ATXN10 (ataxin 10)
- ATXN2 (ataxin 2)
- CACNA1A (calcium voltage-gated channel subunit alpha1 A)
- CACNA1G (calcium voltage-gated channel subunit alpha1 G)
- CCDC88C (coiled-coil and HOOK domain protein 88C)
- COA7 (cytochrome c oxidase assembly factor 7)
- DNAAF3 (dynein axonemal assembly factor 3)
- EEF2 (eukaryotic translation elongation factor 2)
- ELOVL4 (ELOVL fatty acid elongase 4)
- ELOVL5 (ELOVL fatty acid elongase 5)
- FAT2 (FAT atypical cadherin 2)
- FGF14 (fibroblast growth factor 14)
- GRM1 (glutamate metabotropic receptor 1)
- ITPR1 (inositol 1,4,5-trisphosphate receptor type 1)
- JMJD8 (jumonji domain containing 8)
- KCNC3 (potassium voltage-gated channel subfamily C member 3)
- LDLR (low density lipoprotein receptor)
- MMP12 (matrix metallopeptidase 12)
- NPTX1 (neuronal pentraxin 1)
- PDYN (prodynorphin)
- PITRM1 (pitrilysin metallopeptidase 1)
- PLD3 (phospholipase D family member 3)
- PNPT1 (polyribonucleotide nucleotidyltransferase 1)
- POLGARF (POLG alternative reading frame)
- PRDX3 (peroxiredoxin 3)
- PRKCG (protein kinase C gamma)
- PRX (periaxin)
- PUM1 (pumilio RNA binding family member 1)
- SAMD9L (sterile alpha motif domain containing 9 like)
- SETX (senataxin)
- SPTBN2 (spectrin beta, non-erythrocytic 2)
- STUB1 (STIP1 homology and U-box containing protein 1)
- TBP (TATA-box binding protein)
- TDP1 (tyrosyl-DNA phosphodiesterase 1)
- TGM6 (transglutaminase 6)
- THG1L (tRNA-histidine guanylyltransferase 1 like)
- TMEM240 (transmembrane protein 240)
- TRPC3 (transient receptor potential cation channel subfamily C member 3)
- TTBK2 (tau tubulin kinase 2)
- UBA5 (ubiquitin like modifier activating enzyme 5)
- VPS13D (vacuolar protein sorting 13 homolog D)
- VPS41 (VPS41 subunit of HOPS complex)
- VWA3B (von Willebrand factor A domain containing 3B)
- XRCC1 (X-ray repair cross complementing 1)

Gene list: SPINOCEREBELLAR ATAXIA
